# hydrolase activity, acting on glycosyl bonds

Organism: Escherichia coli K-12
Source: Gene Ontology annotations
Aspect: molecular function
Evidence codes: IDA direct assay; IEA electronic annotation

Catalysis of the hydrolysis of any glycosyl bond.

Genes annotated directly (2):
- digH (divisome localized glycosyl hydrolase): enables, IDA PMID:32152098
- psuG (pseudouridine-5'-phosphate glycosidase): enables, IDA PMID:18591240; IEA

Genes annotated directly: enables, IEA (6):
- lacZ (beta-galactosidase)
- mutY (adenine DNA glycosylase)
- rihA (pyrimidine-specific ribonucleoside hydrolase RihA)
- rihC (ribonucleoside hydrolase RihC)
- mltC (membrane-bound lytic murein transglycosylase C)
- flgJ (putative peptidoglycan hydrolase FlgJ)

Further genes annotated to more specific terms (49):
alkA amn amyA ascB bcsZ bglA bglB bglX chbF chiA ebgA glgB glgX gmm lhr lpoA malS malZ melA mltA mngB mtn mug mutM nagZ
nei nth pgaB ppnN rihB rrrD rrrQ slt tag treA treC treF uidA ung xapA yagH ybiA ycaQ ycjT yegX ygjK yicI yieL yihQ

Identifier: GO:0016798
Synonyms: glycosidase activity
Parent terms: is a hydrolase activity
Child terms with annotated genes: hydrolase activity, hydrolyzing O-glycosyl compounds (35); hydrolase activity, hydrolyzing N-glycosyl compounds (18)
